# hyperosmotic stress resistance: decreased (sodium chloride)

Organism: Nakaseomyces glabratus CBS 138
Source: Candida Genome Database phenotype annotations

Genes whose perturbation gives this phenotype (5):
- HOG1 (mitogen-activated protein kinase HOG1): null, haploid, classical genetics PMID:30112857
- STE20 (mitogen-activated protein kinase kinase kinase kinase STE20): null, haploid, classical genetics, hypertonic stress conditions at 30 deg PMID:15164359
- VPH2 (Vph2p): null, haploid, classical genetics PMID:30673768
- VPS15 (ubiquitin-binding serine/threonine protein kinase VPS15): null, haploid, classical genetics PMID:25223215
- VPS34 (phosphatidylinositol 3-kinase VPS34): null, haploid, classical genetics PMID:25223215

Parent terms: is a hyperosmotic stress resistance: decreased
